Organism: Homo sapiens
Source: Enrichr library Reactome 2022
Set type: genes taking part in a curated pathway
Resource: https://reactome.org/download-data

Genes (306):
PTPN11, HDAC7, PIP5K1B, CDKN1B, VAPA, PIGU, SOS1, PSMD3, HBEGF, ERBB4, PDE1A, PRKAR1A, AREG, IRAK4, UBC, PSMB9, PSMD12, STRN, PRR5, TNRC6B, PSMD11, CBX6, TP53, CAMKK2, SNAI1,
PSMA5, REST, PPP2R5B, PTEN, FGF1, PRKACG, SALL4, EGFR, PRKACB, PSMD9, AKT3, MKRN1, PDGFRA, FGF23, FGF16, RNF146, PIK3R3, ADCY7, AKT2, MAPKAP1, UBB, TNRC6C, CALM1, FGF20, TNRC6A,
TSC2, PHC3, PRKCG, USP7, PPP2CB, PIP5K1C, PHLPP1, SRC, PSMB8, PSMB11, FGF5, PREX2, GSK3A, LAMTOR1, PDGFA, ADCY4, PSMB3, PHLPP2, ITPR3, LAMTOR5, GATAD2A, PML, EGR1, MAF1, IRS1,
CBX4, ERBB2, STUB1, MTA3, FGF10, RRAGD, LAMTOR4, FGF19, TNKS2, MTA1, PSMD4, PSMD5, RBBP7, USP13, PRKCA, PSMD13, PSMC1, PSMC3, FGFR1, IRAK1, CSNK2B, PIP4K2C, PIK3CB, CHD4, PSMA8,
VAV1, PPP2R1B, PDE1B, PIP4K2B, FLT3, PRKAR1B, PSMD2, PSMA1, TRIB3, RHOG, TGFA, NRG4, FGF8, PSMC5, GRK2, MTA2, LAMTOR2, AHCYL1, LCK, GAB2, PSMA4, CREB1, GSK3B, PHC1, ADCY2,
MYD88, NR2E1, CBX8, RCOR1, TRIM27, PPP2R5C, XIAP, EZH2, KPNA2, CNOT6L, NR4A1, FGFR4, PSMC2, PSMB5, IL33, PRKCE, FGF7, SEM1, CD86, AKT1, RING1, PSMA2, HDAC1, RBBP4, MAPK3,
FOXO1, PIK3R1, EREG, TNKS, PSMB6, DPEP3, FGF4, PPP2R1A, RNF2, PRKAR2B, PDE1C, CAMKK1, KITLG, PPARG, EPGN, HDAC2, MOV10, AGO4, FGF17, IL1RAP, PSMD6, MAPK1, MDM2, CAMK2B, PDGFRB,
PSMD8, CD19, AGO2, NRG2, RRAGC, PSMC4, FGF3, FGF6, CD28, PSMB2, PIP5K1A, PSMA6, PSMA3, PSMD10, CAMK2A, UBA52, PSMB7, THEM4, CHUK, MLST8, KLB, HOXC13, INSR, PIK3CA, AKT1S1,
ADCY8, CASP9, PSME3, TRAF6, FGF9, NEDD4, CLSTN1, CHD3, FLT3LG, NRG1, PSMB1, GDNF, PSMA7, FGFR3, EGF, CDKN1A, PSME4, PIK3AP1, PPP2R5A, RNMT, PSME1, PRKCD, IL33R, PPP2CA, RPS27A,
OTUD3, FRS2, CAMK2D, GRB2, FOXO3, ADCY1, ERBB3, ADCY5, ESR1, ESR2, PSMC6, PPP2R5D, ATN1, PRKAR2A, EED, ICOS, NRG3, CAMK2G, CBX2, RNASE1, CSNK2A2, RHEB, BTC, PLCG1, RPS6KB2,
KDM1A, PSMD7, WWP2, TRAT1, AGO1, PHC2, IRS2, SUZ12, INS, RPTOR, PIK3R2, RICTOR, CAMK4, IER3, KL, FGF13, ITPR2, ITPR1, HDAC5, ADCY6, LAMTOR3, NBEA, PRKX, PPP2R5E, CD80,
PSME2, PIP4K2A, MECOM, FOXO6, FGF18, PSMF1, ADCY9, RRAGA, FGF22, FOXO4, RAC2, SLC38A9, PSMD14, FGFR2, SCMH1, HDAC3, RRAGB, PDGFB, PDPK1, JUN, PSMB10, GATAD2B, KIT, COMMD3-BMI1, AGO3,
MTOR, FRK, BAD, PSMB4, SNAI2, FYN

Gene list: Intracellular Signaling By Second Messengers R-HSA-9006925
